Phenotype: normal mitophagy during nitrogen starvation
Species: Schizosaccharomyces pombe
Database: PomBase single-locus phenotype annotations
Description: A cellular process phenotype in which mitophagy, i.e. autophagic degradation of the mitochondria, is normal (i.e. indistinguishable from wild type) when the cell is subject to nitrogen starvation.
Identifier: FYPO:0007592
Synonyms: normal autophagy of mitochondrion during nitrogen depletion; normal autophagy of mitochondrion during nitrogen deprivation; normal autophagy of mitochondrion during nitrogen starvation
Parent terms: is a normal mitophagy

Genes whose perturbation gives this phenotype (2):
- atg43 (mitophagy receptor Atg43): atg43-deltaN20 (partial_amino_acid_deletion, Not assayed or wild type, Western blot assay) PMID:33138913; atg43-deltaN121-164 (partial_amino_acid_deletion, Not assayed or wild type, Western blot assay) PMID:33138913; atg43-deltaC60-GFP (partial_amino_acid_deletion, Not assayed or wild type, microscopy) PMID:33138913; 3 more
- SPOM_SPCC417.09C (transcription factor): sdr1delta (deletion, Western blot assay) PMID:39105351
